Organism: Homo sapiens
Source: DSigDB
Evidence: text mining of abstracts

Genes named with it (4):
- ALB (albumin): PMID 24117620, 22538146, 21435138, 20594229, 22025782
- HBB (hemoglobin subunit beta): PMID 22083246, 22586502, 21271168, 22538146, 21435138
- INS (insulin): PMID 22237756, 21435138, 21655358, 22406665, 22025782
- RHO (rhodopsin): PMID 20491801, 23519279, 23355595, 24638897, 20547946, 21655358

Compound: Spanone
